Organism: Sus scrofa
Source: Gene Ontology annotations
Aspect: biological process
Evidence codes: IEA electronic annotation; ISS sequence or structural similarity

Genes annotated directly (1):
- TGFBR3 (transforming growth factor beta receptor 3): involved in, IEA; ISS PMID:1333192

Further genes annotated to more specific terms (4):
- EDN1 (endothelin 1)
- EDNRA (endothelin receptor type A)
- FSHR (follicle stimulating hormone receptor)
- NOTCH1 (notch receptor 1)

GO term: response to follicle-stimulating hormone
Any process that results in a change in state or activity of a cell or an organism (in terms of movement, secretion, enzyme production, gene expression, etc.) as a result of a follicle-stimulating hormone stimulus.
Identifier: GO:0032354
Synonyms: response to follicle stimulating hormone stimulus; response to follicle-stimulating hormone stimulus; response to FSH stimulus
Parent terms: is a response to gonadotropin
Child terms with annotated genes: cellular response to follicle-stimulating hormone stimulus (4)
